Organism: Homo sapiens
Source: Enrichr library DSigDB
Set type: genes related to a drug: targets, kinase assay hits, perturbation signatures and literature links
Resource: http://tanlab.ucdenver.edu/DSigDB/DSigDBv1.0/

Genes (46):
ACLY ADAM17 ALOX15 AQP1 AQP3 AR CD44 CDH1 COL1A1 CYGB CYP2C19 CYP2C9 EGF ESR2 FBN1 FGF1 GMNN GRN HSP90AA1 HSPB1 IDH1 IGF1 IL1B KDM4A KL
KRT5 MAPT MC1R MT-CO1 NOS3 PGR PLOD3 POMC PPARG PTGER1 PTGER2 RAD23A RARA SMAD3 SOD3 SRD5A2 TDP1 TERT TPT1 TXN TYRP1

Set: pomiferin CTD 00004186
